GO term: COPII-coated vesicle cargo loading
Species: Bos taurus
Database: Gene Ontology annotations
Description: The formation of a macromolecular complex between the COPII coat proteins and proteins and/or lipoproteins that are going to be transported by the COPII vesicle to the Golgi.
Identifier: GO:0090110
Synonyms: cargo loading into COPII vesicle; cargo loading into COPII-coated vesicle; cargo selection into COPII-coated vesicle
Parent terms: is a vesicle cargo loading; is a intracellular transport; part of COPII-coated vesicle budding
Aspect: biological process
Evidence codes: IBA biological aspect of ancestor; IEA electronic annotation; ISS sequence or structural similarity

Genes annotated directly (14):
- SEC24B (SEC24 homolog B, COPII coat complex component): involved in, IBA; IEA
- SCAP (SREBF chaperone): involved in, ISS
- SEC24D (SEC24 homolog D, COPII coat complex component): involved in, IBA; IEA
- SAR1B (secretion associated Ras related GTPase 1B): involved in, ISS; IEA
- TBC1D20 (TBC1 domain family member 20): involved in, IEA
- SEC23B (SEC23 homolog B, COPII coat complex component): involved in, IBA
- SAR1A (secretion associated Ras related GTPase 1A): involved in, ISS; IEA
- RAB1A (RAB1A, member RAS oncogene family): involved in, IEA
- SEC31B (SEC31 homolog B, COPII coat complex component): involved in, IBA
- CIDEB (cell death inducing DFFA like effector b): involved in, ISS
- SEC23A (SEC23 homolog A, COPII coat complex component): involved in, ISS; IBA; IEA
- MIA3 (MIA SH3 domain ER export factor 3): involved in, IEA; ISS
- SEC24C (SEC24 homolog C, COPII coat complex component): involved in, IBA; IEA
- SEC24A (SEC24 homolog A, COPII coat complex component): involved in, ISS; IBA; IEA
